Relations of Homo sapiens RDM1 in curated interaction databases, through Pathway Commons

RDM1 interacts with CCDC57 (IntAct/BioGRID) [PMID 32296183]; CNTF (IntAct/BioGRID) [PMID 32296183]; KLF13 (IntAct) [PMID 17513757]; MRFAP1L1 (IntAct/BioGRID) [PMID 25416956]; PI4KB (IntAct/BioGRID) [PMID 26186194, 28514442, 33961781]; RAD52 (IntAct/BioGRID) [PMID 32296183]; RUVBL2 (IntAct/BioGRID) [PMID 26186194, 28514442]; SCNM1 (IntAct/BioGRID) [PMID 32296183].